Organism: Mus musculus
Source: Enrichr library MGI Mammalian Phenotype 2017
Set type: genes associated with a phenotype

Genes (13):
Loricrin, Angpt2, Chuk, Fgf10, Hr, Igf1r, Krt10, Rapgef2, Rxra, Ryr1, Spen, TP63, Traf6

Set: MP:0001201 translucent skin
